# PMC5078968-13073 2016 364 MOESM1 ESM.docx-1-AKT1 AKT1

Organism: Homo sapiens
Source: Enrichr library Rummagene kinases
Set type: gene sets mined from supplementary tables of open-access papers
Resource: https://rummagene.com/

Genes (11):
BRAF CTNNB1 FBXW7 FLT3 HNF1A JAK3 MET NPM1 PTEN SMAD4 STK11

Study: PMC5078968
